Organism: Schizosaccharomyces pombe
Source: Gene Ontology annotations
Aspect: molecular function
Evidence codes: IDA direct assay

Genes annotated directly (2):
- atf1 (Atf-CREB family transcription factor Atf1): enables, IDA PMID:7958849
- pcr1 (DNA-binding transcription factor Pcr1): enables, IDA PMID:7958849

GO term: recombination hotspot binding
Binding to a genomic region which promotes recombination.
Identifier: GO:0010844
Synonyms: DNA binding, recombination hotspot
Parent terms: is a DNA binding
